NCIH1693
Homo sapiens, Harmonizome dataset CCLE Cell Line Gene Mutation Profiles

disease: adenocarcinoma; non-small cell lung cancer (lung primary) (Cell Line Ontology, CLO_0008012)

Set type: cell line
Association: gene-cell line associations by mutation of gene in cell line
Measurement: gene mutation by hybrid capture sequencing

Genes (86):
ABCA3, ADAM28, AKAP12, ALK, ALPK2, ASPH, ATR, AURKC, CARD10, CDK10, CDK11B, CHIC2, CLTCL1, CREB3L2, CSF1R, CSMD3, CYFIP1, EDN1, EIF3A, ERC1, ETV1, FASN, FGFR3, FLI1, FMN2,
FN1, GRIA3, GRIK1, GUCY2C, HIPK2, HNF1A, IGF1R, ILK, INHBA, ITPR2, KLK7, MAK, MAML3, MAP2K3, MAP2K6, MAP3K1, MAP3K14, MAP3K19, MAP4K4, MAPK14, MN1, MSH3, MTCL1, MYBL2, MYO18B,
NCAM1, NEK3, NFIA, NFKBIA, NPAP1, NPM1, NPR1, NR1H2, NUP214, PAX3, PDE4DIP, PGR, PIK3CG, PIKFYVE, PMS1, PRAG1, PRKDC, RARB, RECQL4, SEMA5B, SMARCA4, STAT1, STAT5A, STK31, SUZ12,
TLK1, TMEM123, TP53, TRAF2, TRPS1, TTK, TTN, UBE3B, VEGFC, VPS13B, WNK1
